# ZBTB34 (zinc finger and BTB domain containing 34)

Organism: Homo sapiens
Source: ChEA3 tissue library, heart
Content: genes co-expressed with the factor in samples of this tissue

Co-expressed genes (300):
TNKS, TOPBP1, REST, SMARCAD1, CKAP5, LRP6, MBTD1, PRR14L, WDR35, IREB2, ZNF606, ARID2, NUP153, QSER1, ZSCAN12, MEX3C, ICE1, KLHL15, PANK3, TP53BP1, CCNT2, INTS2, FUBP1, SETD2, RBM12,
NIPBL, CHD8, ICE2, NUP155, NUP58, ZNF644, TCF20, SPIN1, SF3B1, ADGRL2, CPSF6, APAF1, SUDS3, TTI1, JMJD1C, MSH2, ARHGAP19, TIA1, PDS5B, MPHOSPH9, ZNF518B, AMER1, SELENOI, ZNF207, ZGRF1,
XRCC5, ZDBF2, ARL5B, MIS18BP1, MAPK8, ZNF660, ATF7IP, ZNF678, ZFP62, MIB1, MSH6, ZNF138, PBX1, MAGI3, POGK, ZMYM4, RFX3, SP1, POLA1, NUDT21, PPP4R3A, KDM6A, TTC17, NFYA, ZBTB5,
KCTD3, ZNF623, SIKE1, ZNF737, SUV39H2, RCOR1, PWWP2A, BMPR1A, HACE1, ZNF254, TPR, WAPL, SMC3, ARHGAP32, ZBTB33, ZNF318, CCDC14, DICER1, TCF12, N4BP2, ZIK1, TPP2, BAZ1B, ZNF35, NDC1,
BRIP1, WDR19, EIF4B, C4orf46, MCM8, ANGEL2, RALGPS2, RLF, U2SURP, NUP205, RBL1, CDC7, TOP2B, OTUD3, ZNF627, GEN1, XRCC2, SENP5, NSD3, LIFR, RAPGEF6, ZNF681, KLHL23, ZSCAN9, RBM26,
YEATS2, CEP57, SLX4IP, S100PBP, CEP162, ZMYM1, ZNF507, ZNF776, LGR4, RANBP2, TET1, NCBP1, ZFYVE9, LIN54, CRKL, CDKAL1, ESCO1, KIAA0753, CTNND1, SIN3A, CENPC, NUP160, FLVCR1, ZNF792, ZNF614,
VPS54, SMAD5, VEZT, TUT4, IPO9, TNKS2, THAP12, HNRNPR, DNA2, ZNF451, ZNF521, ATL2, ATF2, USP9X, MSL2, LPIN2, PRKDC, UBXN7, UTP20, RNF38, CCDC138, CCNJ, KIAA1958, ADAM22, TRMT11,
RBBP8, ZNF426, ZNF134, ERCC6L2, RBM27, BTBD7, KDM1A, SMAD9, ZNF85, AASDH, PIK3R4, RAD54L2, STAG1, FIGNL1, FANCL, GDI2, ZNF551, UBTD2, SETDB1, ZNF697, SPATA7, ETNK1, ZNF84, CSE1L, RANBP17,
ANAPC1, HEATR6, PYGO1, XPO7, DCLRE1A, PIK3C3, WDR76, RTTN, DMTF1, CEP290, CSTF1, ABI2, TMED8, MAP2K4, CAPRIN1, ZKSCAN3, ZNF195, ZNF124, ZNF445, CHD6, MLH3, WDR27, KIF15, CCDC77, POU2F1,
SKIL, PTBP2, SCML2, CNTRL, STRBP, BDP1, SUPT20H, ZDHHC23, TRIM33, WDCP, USP1, CNOT6, DHX9, MTF2, BRWD3, CEP95, RNF138, EPC2, PAXIP1, TXNDC16, ZBED4, KANSL1, CPSF3, ASPM, TARBP1,
POLR2D, ZNF214, ESCO2, ZNF286A, GMPS, CRNKL1, FZD3, CTNNB1, CDC23, FAM135A, ZSCAN25, ATAD2B, POMK, SMAD2, FANCI, CDK6, GPATCH2, ARFGEF1, KIF18A, POFUT3, TMTC2, TOP2A, MED1, ZSCAN29, SFPQ,
NUP50, TMPO, DNMT3A, NUP98, PURB, WDR48, ABHD17B, DESI2, KIAA1143, BTAF1, WDR75, FIRRM, NONO, USP51, EZH2, ZBTB24, THOC1, RBAK, PUM1, TBC1D31, SUCO, SPICE1, KIAA1586, DENND11, PALS1
